Organism: Caenorhabditis elegans
Source: Gene Ontology annotations
Aspect: biological process
Evidence codes: IEA electronic annotation

Genes annotated directly: involved in, IEA (8):
ears-2 tars-1 aars-2 ears-1 fars-2 aars-1 fars-1 qars-1

Further genes annotated to more specific terms (32):
- glp-4 (Valine--tRNA ligase)
- hars-1 (Histidine--tRNA ligase)
- mars-1 (Methionine--tRNA ligase, cytoplasmic;tRNA-binding domain-containing protein)
- vars-1 (valine--tRNA ligase)
- Y41D4A.6 (Amidase domain-containing protein;Glutamyl-tRNA(Gln) amidotransferase subunit A, mitochondrial)
- cars-1 (Cysteine--tRNA ligase, cytoplasmic)
- iars-1 (Isoleucine--tRNA ligase, cytoplasmic)
- pars-1 (proline--tRNA ligase)
- gars-1 (Glycine--tRNA ligase)
- C39B5.6 (Glutamyl-tRNA(Gln) amidotransferase subunit B, mitochondrial)
- sars-1 (putative serine--tRNA ligase, cytoplasmic)
- K03B4.1 (Seryl-tRNA synthetase)
- dars-2 (Aminoacyl-transfer RNA synthetases class-II family profile domain-containing protein)
- yars-2 (Tyrosine--tRNA ligase)
- dars-1 (Aspartate--tRNA ligase, cytoplasmic)
- lars-2 (leucine--tRNA ligase)
- iars-2 (isoleucine--tRNA ligase)
- nars-1 (Asparagine--tRNA ligase, cytoplasmic)
- lars-1 (Leucine--tRNA ligase)
- Y66D12A.7 (Glutamyl-tRNA(Gln) amidotransferase subunit C, mitochondrial)
- rars-2 (putative arginine--tRNA ligase, mitochondrial)
- pars-2 (Anticodon-binding domain-containing protein;Proline--tRNA ligase;putative proline--tRNA ligase, mitochondrial)
- fars-3 (Phenylalanine--tRNA ligase beta subunit)
- sars-2 (serine--tRNA ligase)
- Y54E10A.6 (B3/B4 tRNA-binding domain-containing protein)
- rars-1 (putative arginine--tRNA ligase, cytoplasmic)
- yars-1 (Tyrosine--tRNA ligase)
- mars-2 (Methionine--tRNA ligase, mitochondrial)
- nars-2 (Aminoacyl-transfer RNA synthetases class-II family profile domain-containing protein)
- kars-1 (Lysine--tRNA ligase)
- wars-1 (Tryptophan--tRNA ligase, cytoplasmic)
- prx-10 (Peroxisome biogenesis factor 10;Tryptophan--tRNA ligase, mitochondrial)

GO term: tRNA aminoacylation
The chemical reactions and pathways by which the various amino acids become bonded to their corresponding tRNAs. The most common route for synthesis of aminoacyl tRNA is by the formation of an ester bond between the 3'-hydroxyl group of the most 3' adenosine of the tRNA and the alpha carboxylic acid group of an amino acid, usually catalyzed by the cognate aminoacyl-tRNA ligase. A given aminoacyl-tRNA ligase aminoacylates all species of an isoaccepting group of tRNA molecules.
Identifier: GO:0043039
Synonyms: aminoacyl-tRNA biosynthesis; aminoacyl-tRNA biosynthetic process; tRNA charging
Parent terms: is a tRNA metabolic process; is a amino acid activation
Child terms with annotated genes: tRNA aminoacylation for protein translation (37); glutaminyl-tRNAGln biosynthesis via transamidation (3)
